Organism: Canis lupus familiaris
Source: Gene Ontology annotations
Aspect: biological process
Evidence codes: IEA electronic annotation

Genes annotated directly (2):
- EDN1 (endothelin 1): involved in, IEA
- EDNRA (endothelin receptor type A): involved in, IEA

GO term: cellular response to human chorionic gonadotropin stimulus
Any process that results in a change in state or activity of a cell (in terms of movement, secretion, enzyme production, gene expression, etc.) as a result of a human chorionic gonadotropin stimulus.
Identifier: GO:0044751
Synonyms: cellular response to human chorionic gonadotrophin stimulus
Parent terms: is a response to human chorionic gonadotropin; is a cellular response to gonadotropin stimulus
